Organism: Rattus norvegicus
Source: miEAA, miRWalk GO mature

microRNAs (3):
- rno-miR-150-5p
- rno-miR-290
- rno-miR-342-3p

microRNA set: GO0002674 negative regulation of acute inflammatory response
